Relations of Homo sapiens NGB in MSigDB transcription factor motif sets, through Pathway Commons

NGB has its expression controlled by CBFA2T2; CBFA2T3; RUNX1; TCF3.